# Proximal luminal cell, Prostate

Organism: Mus musculus
Source: CellMarker 2.0
Tissue: Prostate
Condition: normal

Marker genes (4):
- Ly6a (lymphocyte antigen 6 family member A): reported as Sca-1; review (PMID 34728312)
- Psca (prostate stem cell antigen): review (PMID 34728312)
- Runx1 (runt related transcription factor 1): experiment (PMID 33025905)
- Tacstd2 (tumor-associated calcium signal transducer 2): review (PMID 34728312)

Papers: RUNX1 marks a luminal castration-resistant lineage established at the onset of prostate development. eLife 2020 (PMID 33025905) | Heterogeneity and complexity of the prostate epithelium: New findings from single-cell RNA sequencing studies. Cancer letters 2021 (PMID 34728312)
